Set: intravenous leiomyomatosis
Species: Homo sapiens
Database: Harmonizome dataset DISEASES Text-mining Gene-Disease Association Evidence Scores
Set type: disease
Association: gene-disease associations from automated text-mining of biomedical literature
Measurement: association by text-mining

Genes (22):
- IVL (involucrin)
- KPNA6 (karyopherin subunit alpha 6)
- PIK3R3 (phosphoinositide-3-kinase regulatory subunit 3)
- CALD1 (caldesmon 1)
- TAB1 (TGF-beta activated kinase 1 (MAP3K7) binding protein 1)
- PTCH2 (patched 2)
- USF2 (upstream transcription factor 2, c-fos interacting)
- YARS1 (tyrosyl-tRNA synthetase 1)
- MED12 (mediator complex subunit 12)
- CD34 (CD34 molecule)
- ARID1A (AT-rich interaction domain 1A)
- HMOX2 (heme oxygenase 2)
- ESR1 (estrogen receptor 1)
- TP63 (tumor protein p63)
- CHEK2 (checkpoint kinase 2)
- PGR (progesterone receptor)
- HMGA2 (high mobility group AT-hook 2)
- GNRH1 (gonadotropin releasing hormone 1)
- F8 (coagulation factor VIII)
- EWSR1 (EWS RNA binding protein 1)
- PDGFB (platelet derived growth factor subunit B)
- NF2 (NF2, moesin-ezrin-radixin like (MERLIN) tumor suppressor)
